Gene set: germ cell nucleus (GO:0043073)
Species: Caenorhabditis elegans
Database: WormEnrichr library GO Cellular Component AutoRIF Predicted zscore
Set type: genes predicted for the term from their co-expression with genes already linked to it

Genes (200):
act-2, ani-1, apc-1, apc-17, apr-1, ari-1.4, aspm-1, athp-1, athp-2, bltp-2, brf-1, C08F8.3, C28A5.1, C32D5.10, C49F5.6, C50B6.3, C50E3.5, C50F2.2, cbd-1, ccep-97, cdc-25.1, cdt-2, citk-2, cku-70, clk-2,
cpb-3, crml-1, ctf-4, cyk-4, D1044.6, daf-18, deps-1, dna-2, dnsn-1, dog-1, drp-1, drsh-1, dsb-2, dscc-1, duo-1, duo-3, dut-1, ect-2, efl-1, egg-3, emb-5, ergo-1, eri-1, F23D12.2, F26G1.1,
F33E11.3, F46B6.5, fcd-2, gla-3, gld-3, gldr-2, glh-3, glp-1, gon-14, gon-4, gsox-1, H04D03.2, hat-1, hcp-1, hcp-2, hcp-4, hcp-6, him-1, him-17, hira-1, hpo-40, hrde-1, hrpk-2, hsr-9, htp-3,
icp-1, ifet-1, imb-2, ints-2, ints-7, isw-1, K09E3.7, K12D12.5, klc-1, klp-19, lex-1, lin-54, lotr-1, mbtr-1, mcm-10, mcm-2, mcm-3, mcm-4, mcm-7, meg-1, meg-2, meg-4, mel-28, memi-1, memi-2,
mes-4, met-2, mex-5, mip-1, mip-2, mre-11, msh-2, msh-6, mut-7, nasp-2, nefr-1, nemp-1, nmy-2, nop-1, nos-1, npp-10, npp-14, npp-15, npp-21, npp-3, npp-6, npp-8, ntl-2.2, oops-1, orc-1,
orc-4, pash-1, pgap-1, pid-5, pig-1, plk-1, pold-1, pole-1, pqn-59, R09A8.2, R119.1, rad-51, rad-54.L, rcor-1, rga-3, rif-1.1, rmh-1, rnr-1, rod-1, rsa-2, rtel-1, sas-1, scc-1, scc-3, sep-1,
set-24, set-5, sin-3, smc-3, smc-4, smc-5, smc-6, smgl-2, snpc-1.2, snpc-4, spd-2, spd-5, spt-16, sqv-5, srgp-1, sumv-1, sun-1, T07C4.3, T16G12.6, T24D1.2, T26A5.2, tbc-2, tbcd-1, tim-1, top-2,
trcs-2, ubr-5, ulp-1, ulp-2, unc-71, usip-1, W03C9.2, W06B4.1, wago-1, wdr-5.3, wee-1.3, xpf-1, Y119C1A.1, Y24F12A.1, Y43E12A.3, Y48G1C.8, Y53F4B.9, ythc-2, zen-4, zif-1, ztf-20, ztf-8, zwl-1, zyg-12, zyg-9
